Organism: Xenopus laevis
Source: Gene Ontology annotations
Aspect: biological process
Evidence codes: ISA sequence alignment

Genes annotated directly (1):
- fkbp1a.L (FKBP prolyl isomerase 1A L homeolog): acts upstream of or within, ISA PMID:11341768

Further genes annotated to more specific terms (3):
apc.L, rtraf.L, zgpat.L

GO term: negative regulation of protein phosphorylation
Any process that stops, prevents or reduces the rate of addition of phosphate groups to amino acids within a protein.
Identifier: GO:0001933
Synonyms: down regulation of protein amino acid phosphorylation; down-regulation of protein amino acid phosphorylation; downregulation of protein amino acid phosphorylation; negative regulation of protein amino acid phosphorylation
Parent terms: is a regulation of protein phosphorylation; is a negative regulation of protein modification process; is a negative regulation of phosphorylation
Regulates: negatively regulates protein phosphorylation
Child terms with annotated genes: negative regulation of protein kinase activity (3); negative regulation of peptidyl-tyrosine phosphorylation (1)
